Organism: Mus musculus
Source: Alliance of Genome Resources disease annotations
Further genes annotated only to more specific terms: 1046
Evidence codes: IEA electronic annotation; TAS traceable author statement

Associated genes (11):
- Camk2a (calcium/calmodulin-dependent protein kinase II alpha): implicated via orthology, IEA based on CaMKII (Dme)
- Camk2d (calcium/calmodulin-dependent protein kinase II, delta): implicated via orthology, IEA based on CaMKII (Dme)
- Gpi1 (glucose-6-phosphate isomerase 1): implicated via orthology, IEA based on GPI (Hsa)
- Camk2g (calcium/calmodulin-dependent protein kinase II gamma): implicated via orthology, IEA based on CaMKII (Dme)
- Trpv4 (transient receptor potential cation channel, subfamily V, member 4): implicated via orthology, IEA based on TRPV4 (Hsa)
- Dhx16 (DEAH-box helicase 16): implicated via orthology, IEA based on DHX16 (Hsa)
- Camk2b (calcium/calmodulin-dependent protein kinase II, beta): implicated via orthology, IEA based on CaMKII (Dme)
- Nemf (nuclear export mediator factor): implicated, TAS (Nemf<tvrm116>) PMID:32934225; TAS (Nemf<pdft>) PMID:32934225; TAS (Nemf<em8Cx>) PMID:32934225 | implicated via orthology, IEA based on RQC2 (Sce)
- Nrcam (neuronal cell adhesion molecule): implicated via orthology, IEA based on NRCAM (Hsa)
- Rfc4 (replication factor C (activator 1) 4): implicated via orthology, IEA based on RFC4 (Hsa)
- Gdnf (glial cell line derived neurotrophic factor): marker via orthology, IEA based on Gdnf (Rno)

Disease: neuromuscular disease
A neuropathy that affect the nerves that control the voluntary muscles.
Identifier: DOID:440
Synonyms: neuromuscular diseases; NEUROMUSCULAR DISORDER
Parent terms: is a musculoskeletal system disease; is a neuropathy
Child terms with annotated genes: congenital hypomyelinating neuropathy (3); muscular disease (801); Charcot-Marie-Tooth disease (106); motor neuron disease (207); neuromuscular junction disease (62); chronic fatigue syndrome (16)
